# PD234056

Organism: Homo sapiens
Source: Probes & Drugs

Targets (4):
- CYP2C19 (cytochrome P450 family 2 subfamily C member 19): biochemical pActivity 4.9
- CYP2C9 (cytochrome P450 family 2 subfamily C member 9): biochemical pActivity 5.5
- ALDH1A1 (aldehyde dehydrogenase 1 family member A1): biochemical pActivity 4.6
- CYP2D6 (cytochrome P450 family 2 subfamily D member 6 (gene/pseudogene)): biochemical pActivity 4.9
